Organism: Rattus norvegicus
Source: Gene Ontology annotations
Aspect: biological process
Evidence codes: IBA biological aspect of ancestor; IEA electronic annotation; ISO sequence orthology; ISS sequence or structural similarity

Genes annotated directly (12):
- Alox15 (arachidonate 15-lipoxygenase): involved in, ISS; ISO
- Axl (Axl receptor tyrosine kinase): acts upstream of or within, ISO | involved in, ISO
- Dnase2 (deoxyribonuclease 2, lysosomal): involved in, ISS; IEA; ISO
- Gas6 (growth arrest specific 6): acts upstream of or within, ISO | involved in, ISS; IEA; ISO
- Hmgb1 (high mobility group box 1): involved in, ISS; ISO
- Itgav (integrin subunit alpha V): acts upstream of or within, ISO | involved in, IEA; ISO
- Itgb3 (integrin subunit beta 3): involved in, IEA; ISO
- Mertk (MER proto-oncogene, tyrosine kinase): acts upstream of or within, ISO | involved in, ISO
- Rara (retinoic acid receptor, alpha): involved in, IEA; ISO
- Timd4 (T-cell immunoglobulin and mucin domain containing 4): acts upstream of or within, ISO | involved in, IBA; ISO
- Tyro3 (TYRO3 protein tyrosine kinase): acts upstream of or within, ISO | involved in, ISS; ISO
- Tyrobp (transmembrane immune signaling adaptor Tyrobp): involved in, ISS; ISO

Genes annotated directly: acts upstream of or within, ISO (7):
Cd36 Trex1 Marco Jmjd6 Lrp1 LOC134486712 Cd36l1

Genes annotated directly: involved in, ISO (6):
Trem2, Nr1h3, Mfge8, Adgrb1, Tgm2, Havcr1

Further genes annotated to more specific terms (14):
Anxa1 Becn1 Ccr2 Fcnb Megf10 Pear1 Rac1 Scarb1 Spg11 Thbs1 Xkr4 Xkr6 Xkr7 Xkr8

GO term: apoptotic cell clearance
The recognition and removal of an apoptotic cell by a neighboring cell or by a phagocyte.
Identifier: GO:0043277
Synonyms: apoptotic cell removal; efferocytosis; programmed cell clearance
Parent terms: is a phagocytosis
Child terms with annotated genes: engulfment of apoptotic cell (9); recognition of apoptotic cell (5); phagosome maturation involved in apoptotic cell clearance (1); neutrophil clearance (6)
